# Muscular Dystrophy, Duchenne

Organism: Homo sapiens
Source: Comparative Toxicogenomics Database

Marker or mechanism genes (5):
- CCL2 (C-C motif chemokine ligand 2): PMID 21641384
- CD4 (CD4 molecule): PMID 21641384
- DMD (dystrophin): PMID 10939566, 11409421, 12966700, 14751810, 16122626
- POSTN (periostin): PMID 21641384
- TGFB1 (transforming growth factor beta 1): PMID 21641384

Identifier: MESH:D020388
